Organism: Mus musculus
Source: Gene Ontology annotations
Aspect: biological process
Evidence codes: IGI genetic interaction

Genes annotated directly (2):
- Foxp4 (forkhead box P4): acts upstream of or within, IGI with Foxp1 PMID:22675208
- Foxp1 (forkhead box P1): acts upstream of or within, IGI with Foxp4 PMID:22675208

GO term: negative regulation of lung goblet cell differentiation
Any process that stops, prevents or reduces the frequency, rate or extent of lung goblet cell differentiation.
Identifier: GO:1901250
Synonyms: down regulation of lung goblet cell differentiation; down regulation of pulmonary goblet cell differentiation; down-regulation of lung goblet cell differentiation; down-regulation of pulmonary goblet cell differentiation; downregulation of lung goblet cell differentiation; downregulation of pulmonary goblet cell differentiation
Parent terms: is a negative regulation of epithelial cell differentiation; is a negative regulation of multicellular organismal process; is a regulation of lung goblet cell differentiation
Regulates: negatively regulates lung goblet cell differentiation
